Organism: Arabidopsis thaliana
Source: Gene Ontology annotations
Aspect: biological process
Evidence codes: IBA biological aspect of ancestor

Genes annotated directly (1):
- AT1G55090 (carbon-nitrogen hydrolase family protein): involved in, IBA

GO term: 'de novo' NAD+ biosynthetic process from L-tryptophan
The chemical reactions and pathways resulting in the formation of nicotinamide adenine dinucleotide (NAD+), beginning with the catabolism of L-tryptophan into the precursor quinolinate. NAD+ is a coenzyme that interconverts with its reduced form, NADH, in many redox and catabolic reactions.
Identifier: GO:0034354
Synonyms: 'de novo' NAD biosynthetic process from L-tryptophan
Parent terms: is a aromatic amino acid metabolic process; is a NAD+ biosynthetic process; is a indole-containing compound metabolic process; is a proteinogenic amino acid metabolic process
